# cell morphogenesis

Organism: Candida albicans SC5314
Source: Gene Ontology annotations
Aspect: biological process
Evidence codes: IBA biological aspect of ancestor; IMP mutant phenotype

The developmental process in which the size or shape of a cell is generated and organized.

Genes annotated directly (16):
- TPK2 (cAMP-dependent protein kinase catalytic subunit): acts upstream of or within, IMP PMID:11886556
- MYO2 (myosin 2): acts upstream of or within, IMP PMID:12583918
- TPK1 (cAMP-dependent protein kinase catalytic subunit TPK1): acts upstream of or within, IMP PMID:11886556
- ECM33 (Ecm33p): acts upstream of or within, IMP PMID:15470113
- SNF5 (Snf5p): acts upstream of or within, IMP PMID:22359502
- UBI4 (ubiquitin): acts upstream of or within, IMP PMID:21269335; IMP PMID:12742065
- CNH1 (Cnh1p): acts upstream of or within, IMP PMID:10832630
- FKH2 (forkhead family transcription factor): acts upstream of or within, IMP PMID:12455696
- CAALFM_C401950WA (F-actin-capping protein subunit beta): involved in, IBA
- CDC24 (Rho family guanine nucleotide exchange factor): acts upstream of or within, IMP PMID:12582118
- CBK1 (serine/threonine protein kinase): acts upstream of or within, IMP PMID:11889116
- CAS4 (Cas4p): involved in, IBA
- CDC42 (Rho family GTPase): acts upstream of or within, IMP PMID:12582118; IMP PMID:12455975
- EFG1 (KilA-N domain-containing central transcriptional regulator EFG1): acts upstream of or within, IMP PMID:10692363; IMP PMID:10456912
- SSU81 (osmosensor): acts upstream of or within, IMP PMID:16287872
- SWE1 (tyrosine protein kinase): acts upstream of or within, IMP PMID:14769857

Further genes annotated to more specific terms (8):
- ACF2 (Acf2p)
- ARL1 (Arf family GTPase)
- CAG1 (guanine nucleotide-binding protein subunit alpha)
- LAC1 (Lac1p)
- LAG1 (sphingosine N-acyltransferase)
- MFALPHA (mating pheromone alpha)
- PAN1 (Pan1p)
- STE4 (G protein subunit beta)

Identifier: GO:0000902
Synonyms: cellular morphogenesis
Parent terms: is a anatomical structure morphogenesis
Child terms with annotated genes: cell morphogenesis involved in conjugation with cellular fusion (3); unidimensional cell growth (5)
